# N-acetylglucosamine 6-O-sulfotransferase activity

Organism: Danio rerio
Source: Gene Ontology annotations
Aspect: molecular function
Evidence codes: IBA biological aspect of ancestor

Catalysis of the reaction: 3'-phosphoadenosine 5'-phosphosulfate + N-acetyl-D-glucosamine = adenosine 3',5'-bisphosphate + N-acetyl-D-glucosamine 6-sulfate.

Genes annotated directly: enables, IBA (6):
- chst7 (carbohydrate sulfotransferase 7)
- chst2a (carbohydrate sulfotransferase 2a)
- si:ch73-62b13.1 (si:ch73-62b13.1)
- chst2b (carbohydrate sulfotransferase 2b)
- chst3a (carbohydrate sulfotransferase 3a)
- chst1 (carbohydrate sulfotransferase 1)

Identifier: GO:0001517
Synonyms: N-acetylglucosamine 6-O-sulphotransferase activity
Parent terms: is a sulfotransferase activity
